# molybdenum cofactor deficiency type B

Organism: Danio rerio
Source: Alliance of Genome Resources disease annotations
Evidence codes: IEA electronic annotation

A molybdenum cofactor deficiency that has material basis in homozygous or compound heterozygous mutation in the MOCS2 gene on chromosome 5q11.

Associated genes (1):
- mocs2 (molybdenum cofactor synthesis 2): implicated via orthology, IEA based on MOCS2 (Hsa), Mocs2 (Mmu)

Identifier: DOID:0111163
Synonyms: combined deficiency of sulfite oxidase, xanthine dehydrogenase and aldehyde oxidase type B; MOCODB; MOCODB1; MOCOD type B; MOCS2-RELATED CONDITION; MOLYBDENUM COFACTOR DEFICIENCY B1
Parent terms: is a molybdenum cofactor deficiency
